Organism: Mus musculus
Source: miEAA, GO Annotations indirect mature

microRNAs (38):
- mmu-miR-1258-5p
- mmu-miR-125a-3p
- mmu-miR-133a-3p
- mmu-miR-181a-5p
- mmu-miR-181b-5p
- mmu-miR-181c-5p
- mmu-miR-181d-5p
- mmu-miR-1902
- mmu-miR-210-3p
- mmu-miR-3069-3p
- mmu-miR-3093-3p
- mmu-miR-3095-3p
- mmu-miR-329-3p
- mmu-miR-342-3p
- mmu-miR-362-3p
- mmu-miR-363-5p
- mmu-miR-377-3p
- mmu-miR-466d-5p
- mmu-miR-466f-3p
- mmu-miR-466h-5p
- mmu-miR-466i-5p
- mmu-miR-466j
- mmu-miR-466k
- mmu-miR-466l-5p
- mmu-miR-466m-5p
- mmu-miR-466n-5p
- mmu-miR-466q
- mmu-miR-467f
- mmu-miR-5101
- mmu-miR-5626-3p
- mmu-miR-669c-3p
- mmu-miR-669m-5p
- mmu-miR-672-3p
- mmu-miR-686
- mmu-miR-6998-3p
- mmu-miR-7018-5p
- mmu-miR-7025-5p
- mmu-miR-7220-5p

microRNA set: negative regulation of synapse maturation (GO:2000297)
